Gene set: rgs3
Organism: Homo sapiens
Source: Harmonizome dataset GeneRIF Biological Term Annotations
Set type: biological term
Association: gene-biological term associations from literature-supported statements describing functions of genes
Measurement: association by literature curation
regulator of G-protein signaling 3. This gene encodes a member of the regulator of G-protein signaling (RGS) family. This protein is a GTPase-activating protein that inhibits G-protein-mediated signal transduction. Alternative splicing and the use of alternative promoters results in multiple transcript variants encoding different isoforms. Long isoforms are largely cytosolic and plasma membrane-associated with a function in Wnt signaling and in the epithelial mesenchymal transition, while shorter N-terminally-truncated isoforms can be nuclear. [provided by RefSeq, Jan 2013] (NCBI Entrez Gene Database, 5998)

Genes (11):
RGS4, CCT5, CACNA1E, YKT6, RGS2, CHRM2, RGS3, C5AR1, YWHAQ, RGS5, F2R
